microRNA set: AGGCUGA
Species: Homo sapiens
Database: miEAA, miRBase Seed family mature

microRNAs (2):
hsa-miR-3929 hsa-miR-4478
